Transcription factor: PROX1 (prospero homeobox 1)
Species: Homo sapiens
Database: TFLink, small-scale evidence

Targets (11):
- AKT2 (AKT serine/threonine kinase 2): inferred by curator [TRRUST]; PMID 29087512, 22982861
- CCNE1 (cyclin E1): inferred by curator [TRRUST]; PMID 21040746, 29087512
- CDKN1B (cyclin dependent kinase inhibitor 1B): chromatin immunoprecipitation assay, inferred by curator [ReMap, TRRUST]; PMID 29087512, 29126285, 17069925
- CDKN1C (cyclin dependent kinase inhibitor 1C): inferred by curator [TRRUST]; PMID 29087512, 17069925
- CYP7A1 (cytochrome P450 family 7 subfamily A member 1): inferred by curator [IntAct_via_DoRothEA, TRRUST]; PMID 24234451, 16488887, 29087512, 23626788
- IFNG (interferon gamma): inferred by curator [TRRUST]; PMID 29087512, 20064070
- NR1I2 (nuclear receptor subfamily 1 group I member 2): inferred by curator [TRRUST]; PMID 22023334, 29087512
- NR5A2 (nuclear receptor subfamily 5 group A member 2): inferred by curator [TRRUST]; PMID 19264593, 29087512
- RGS4 (regulator of G protein signaling 4): inferred by curator [TRRUST]; PMID 22942256, 29087512
- SIX3 (SIX homeobox 3): inferred by curator [TRRUST]; PMID 11554737, 29087512
- TWIST1 (twist family bHLH transcription factor 1): inferred by curator [TRRUST]; PMID 29087512, 22982861
